negative regulation of Rho protein signal transduction
Candida tropicalis MYA-3404, Gene Ontology annotations

Any process that stops, prevents, or reduces the frequency, rate or extent of Rho protein signal transduction.

Identifier: GO:0035024
Synonyms: down regulation of Rho protein signal transduction; down-regulation of Rho protein signal transduction; downregulation of Rho protein signal transduction
Parent terms: is a regulation of Rho protein signal transduction; is a negative regulation of small GTPase mediated signal transduction
Regulates: negatively regulates Rho protein signal transduction
Aspect: biological process
Evidence codes: IEA electronic annotation

Genes annotated directly (1):
- LRG1 (Lrg1p): acts upstream of or within, IEA
